Organism: Caenorhabditis elegans
Source: Alliance of Genome Resources disease annotations
Evidence codes: IEA electronic annotation

Associated genes (9):
- sma-6 (Serine/threonine-protein kinase receptor sma-6): implicated via orthology, IEA based on Bmpr1a (Mmu)
- Y105C5A.24 (Protein kinase domain-containing protein): implicated via orthology, IEA based on Map3k7 (Mmu)
- aakg-1 (CBS domain-containing protein): implicated via orthology, IEA based on PRKAG2 (Hsa), Prkag2 (Mmu), SNF4 (Sce)
- mom-4 (Mitogen-activated protein kinase kinase kinase mom-4): implicated via orthology, IEA based on Map3k7 (Mmu)
- aakg-2 (CBS domain-containing protein): implicated via orthology, IEA based on SNF4 (Sce)
- unc-54 (Myosin-4): implicated via orthology, IEA based on MYH6 (Hsa)
- myo-5 (MYOsin heavy chain structural genes): implicated via orthology, IEA based on MYH6 (Hsa)
- myo-2 (Myosin-2): implicated via orthology, IEA based on MYH6 (Hsa)
- aakg-3 (CBS domain-containing protein): implicated via orthology, IEA based on SNF4 (Sce)

Disease: Wolff-Parkinson-White syndrome
A form of ventricular pre-excitation characterized by a short PR interval and a long QRS interval with a delta wave. In this syndrome, atrial impulses are abnormally conducted to the HEART VENTRICLES via an ACCESSORY CONDUCTING PATHWAY that is located between the wall of the right or left atria and the ventricles, also known as a BUNDLE OF KENT. The inherited form can be caused by mutation of PRKAG2 gene encoding a gamma-2 regulatory subunit of AMP-activated protein kinase.
Identifier: DOID:384
Synonyms: anomalous atrioventricular excitation; anomalous A-V excitation; anomalous ventricular excitation syndrome; Auriculoventricular Accessory Pathway Syndrome; False Bundle-Branch Block Syndrome; Ventricular Pre-Excitation with Arrhythmia
Parent terms: is a heart conduction disease; is a congenital heart disease; is a Pre-Excitation Syndromes
